149 min post first-cleavage Ce
Caenorhabditis elegans, WormBase development annotations

The time period encompassing the 149th minute post first cleavage at 20 Centigrade with respect to Sulston's lineage tree.

Identifier: WBls:0000260
Parent terms: is a occurrent; is a C. elegans life stage occurring during gastrulation; part of gastrulating embryo Ce

Genes expressed at this stage: WBPaper00040986 (88):
alr-1 aptf-4 attf-2 B0310.2 C25D7.10 C50F7.5 cdc-5L ceh-21 ceh-27 ceh-32 ceh-36 ceh-43 ceh-6 cep-1 cnd-1 cwn-1 die-1 dpl-1 dsl-1 dve-1 eef-1A.1 egl-27 egl-5 elt-1 elt-6
elt-7 end-3 eor-1 F16B12.6 F21D5.9 F38C2.7 fkh-4 gadr-1 glp-1 his-72 hlh-1 hlh-26 hlh-3 hmg-1.2 hmg-11 hnd-1 hsp-3 isw-1 lin-1 lin-11 lin-13 lin-26 lin-39 lir-2 lsy-27
med-2 mep-1 mir-57 mml-1 moe-3 myrf-2 nfyb-1 nhr-2 nhr-25 nhr-57 nhr-69 nob-1 pal-1 pbrm-1 pes-1 pgp-2 pha-4 R144.3 ref-1 ref-2 sdc-2 sdz-28 sdz-38 sea-1 skr-8
sma-9 sup-37 swsn-7 T22C8.3 tbx-11 tbx-35 tbx-37 tbx-38 tbx-8 tlp-1 tps-2 unc-130 ZK185.1
